# ocular pterygium-digital keloid dysplasia syndrome

Organism: Homo sapiens
Source: Alliance of Genome Resources disease annotations
Evidence codes: IAGP association of genotype and phenotype

A syndrome characterized by aggressive circumferential ingrowth of conjunctiva beginning in early childhood that is resistant to treatment, ultimately covering the cornea and resulting in loss of vision, and digital keloid formation after minor trauma that has material basis in heterozygous mutation in the PDGFRB gene on chromosome 5q32.

Associated genes (1):
- PDGFRB (platelet derived growth factor receptor beta): implicated, IAGP

Identifier: DOID:0070821
Synonyms: OPDKD
Parent terms: is a autosomal dominant disease; is a syndrome; is a conjunctival disease; is a Keloid
